GO term: carbohydrate derivative binding
Species: Caenorhabditis elegans
Database: Gene Ontology annotations
Description: Binding to a carbohydrate derivative.
Identifier: GO:0097367
Parent terms: is a binding
Child terms with annotated genes: lipopolysaccharide binding (1); nucleoside binding (3); glycosaminoglycan binding (6); chitin binding (42); galactoside binding (22); ribonucleotide binding (1034); proteoglycan binding (3); glycolipid binding (4); fructose-6-phosphate binding (2); poly-ADP-D-ribose binding (5); ascr#2 binding (1)
Aspect: molecular function
Further genes annotated only to more specific terms: 1115
Evidence codes: IEA electronic annotation

Genes annotated directly (3):
- gfat-1 (glutamine--fructose-6-phosphate transaminase (isomerizing)): enables, IEA
- gfat-2 (glutamine--fructose-6-phosphate transaminase (isomerizing)): enables, IEA
- gpi-1 (Glucose-6-phosphate isomerase): enables, IEA
